# hyperostosis corticalis generalisata

Organism: Homo sapiens
Source: GenCC gene-disease validity submissions

Genes (2):
- SOST (sclerostin): supportive (autosomal dominant, Orphanet) PMID:11836356 PMID:20301406
- LRP5 (LDL receptor related protein 5): supportive (autosomal dominant, Orphanet) PMID:12579474

Identifier: MONDO:0009395
